Gene list: coagulation
Organism: Homo sapiens
Source: Harmonizome dataset GeneRIF Biological Term Annotations
Set type: biological term
Association: gene-biological term associations from literature-supported statements describing functions of genes
Measurement: association by literature curation
The process in which a fluid solution, or part of it, changes into a solid or semisolid mass. (Gene Ontology, GO_0050817)

Genes (108):
- ADAMTS13 (ADAM metallopeptidase with thrombospondin type 1 motif 13)
- ANGPT2 (angiopoietin 2)
- ANXA5 (annexin A5)
- APOH (apolipoprotein H)
- APP (amyloid beta precursor protein)
- BRCA1 (BRCA1 DNA repair associated)
- C4B (complement C4B (Chido/Rodgers blood group))
- CANT1 (calcium activated nucleotidase 1)
- CAV1 (caveolin 1)
- CD40LG (CD40 ligand)
- CFH (complement factor H)
- CPB2 (carboxypeptidase B2)
- CRH (corticotropin releasing hormone)
- CRP (C-reactive protein)
- CTSG (cathepsin G)
- CYP2C9 (cytochrome P450 family 2 subfamily C member 9)
- CYP4F2 (cytochrome P450 family 4 subfamily F member 2)
- EDN1 (endothelin 1)
- ELANE (elastase, neutrophil expressed)
- ENG (endoglin)
- F10 (coagulation factor X)
- F11 (coagulation factor XI)
- F12 (coagulation factor XII)
- F13A1 (coagulation factor XIII A chain)
- F2 (coagulation factor II, thrombin)
- F2R (coagulation factor II thrombin receptor)
- F2RL1 (F2R like trypsin receptor 1)
- F2RL2 (coagulation factor II thrombin receptor like 2)
- F3 (coagulation factor III, tissue factor)
- F5 (coagulation factor V)
- F7 (coagulation factor VII)
- F8 (coagulation factor VIII)
- F9 (coagulation factor IX)
- FGA (fibrinogen alpha chain)
- FGB (fibrinogen beta chain)
- FGL2 (fibrinogen like 2)
- GGCX (gamma-glutamyl carboxylase)
- GP6 (glycoprotein VI platelet)
- GZMM (granzyme M)
- HGF (hepatocyte growth factor)
- HIF1A (hypoxia inducible factor 1 subunit alpha)
- HMGB1 (high mobility group box 1)
- HPSE (heparanase)
- HRG (histidine rich glycoprotein)
- ICAM1 (intercellular adhesion molecule 1)
- IL1B (interleukin 1 beta)
- IL32 (interleukin 32)
- IL6 (interleukin 6)
- INS (insulin)
- ITGB3 (integrin subunit beta 3)
- JAK2 (Janus kinase 2)
- KLK1 (kallikrein 1)
- LCN2 (lipocalin 2)
- LDLR (low density lipoprotein receptor)
- LEP (leptin)
- LEPR (leptin receptor)
- LIMK1 (LIM domain kinase 1)
- LMAN1 (lectin, mannose binding 1)
- LRP1 (LDL receptor related protein 1)
- MAPK1 (mitogen-activated protein kinase 1)
- MASP1 (MBL associated serine protease 1)
- MCFD2 (multiple coagulation factor deficiency 2, ER cargo receptor complex subunit)
- MIF (macrophage migration inhibitory factor)
- MIR122 (microRNA 122)
- MMP10 (matrix metallopeptidase 10)
- MMP2 (matrix metallopeptidase 2)
- MTOR (mechanistic target of rapamycin kinase)
- NFKB1 (nuclear factor kappa B subunit 1)
- NQO1 (NAD(P)H quinone dehydrogenase 1)
- OSM (oncostatin M)
- P2RX1 (purinergic receptor P2X 1)
- PDIA2 (protein disulfide isomerase family A member 2)
- PLA2G2A (phospholipase A2 group IIA)
- PLAT (plasminogen activator, tissue type)
- PLAU (plasminogen activator, urokinase)
- PLG (plasminogen)
- PLVAP (plasmalemma vesicle associated protein)
- PROC (protein C, inactivator of coagulation factors Va and VIIIa)
- PROCR (protein C receptor)
- PROS1 (protein S)
- PROZ (protein Z, vitamin K dependent plasma glycoprotein)
- PTPN11 (protein tyrosine phosphatase non-receptor type 11)
- PTX3 (pentraxin 3)
- RARRES2 (retinoic acid receptor responder 2)
- RPS19 (ribosomal protein S19)
- SERPINA5 (serpin family A member 5)
- SERPINC1 (serpin family C member 1)
- SERPINE1 (serpin family E member 1)
- SERPINF2 (serpin family F member 2)
- SERPING1 (serpin family G member 1)
- SPP1 (secreted phosphoprotein 1)
- SSH1 (slingshot protein phosphatase 1)
- STAT3 (signal transducer and activator of transcription 3)
- TAC1 (tachykinin precursor 1)
- TCF7L2 (transcription factor 7 like 2)
- TF (transferrin)
- TFPI (tissue factor pathway inhibitor)
- TFPI2 (tissue factor pathway inhibitor 2)
- THBD (thrombomodulin)
- TIMP2 (TIMP metallopeptidase inhibitor 2)
- TNF (tumor necrosis factor)
- TNFSF10 (TNF superfamily member 10)
- TNNI3 (troponin I3, cardiac type)
- TWIST1 (twist family bHLH transcription factor 1)
- VCAN (versican)
- VKORC1 (vitamin K epoxide reductase complex subunit 1)
- VTN (vitronectin)
- VWF (von Willebrand factor)
